BRPF3
Homo sapiens, miEAA, NPInter mature

microRNAs (37):
hsa-miR-146a-3p, hsa-miR-128-3p, hsa-miR-27a-3p, hsa-miR-3681-3p, hsa-miR-330-3p, hsa-miR-766-3p, hsa-miR-485-3p, hsa-miR-4297, hsa-miR-24-2-5p, hsa-miR-1299, hsa-miR-769-3p, hsa-miR-4265, hsa-miR-4302, hsa-miR-589-3p, hsa-miR-595, hsa-miR-92a-2-5p, hsa-miR-4310, hsa-miR-3150a-3p, hsa-miR-4296, hsa-miR-27b-3p, hsa-miR-149-3p, hsa-miR-1179, hsa-miR-4328, hsa-miR-216a-3p, hsa-miR-877-3p,
hsa-miR-221-3p, hsa-miR-450b-3p, hsa-miR-183-3p, hsa-miR-1976, hsa-miR-424-3p, hsa-miR-199b-3p, hsa-miR-421, hsa-miR-199a-3p, hsa-miR-382-3p, hsa-miR-1248, hsa-miR-4322, hsa-miR-491-3p
